# TG(20:0/24:1(15Z)/24:1(15Z))

Organism: Homo sapiens
Source: Harmonizome dataset HMDB Metabolites of Enzymes
Set type: metabolite
Association: protein-metabolite associations by manual literature curation
Measurement: association by literature curation

Genes (34):
APOA1, APOA4, APOA5, APOB, APOC3, APOE, CD36, CEL, CES1, CETP, CPT1A, CPT1B, CPT2, DGAT1, DGAT2, LIPA, LIPC, LIPE, LIPF, LIPG, LPL, MGLL, MOGAT1, MOGAT2, MOGAT3,
MTTP, P4HB, PLB1, PNLIP, PNLIPRP1, PNLIPRP2, PNPLA3, PNPLA4, SLC27A1

Link: http://www.hmdb.ca/metabolites/HMDB45851
